Gene list: NAP1L1
Species: Homo sapiens
Database: Harmonizome dataset NURSA Protein-Protein Interactions
Description: nucleosome assembly protein 1-like 1. This gene encodes a member of the nucleosome assembly protein (NAP) family. This protein participates in DNA replication and may play a role in modulating chromatin formation and contribute to the regulation of cell proliferation. Alternative splicing results in multiple transcript variants encoding different isoforms; however, not all have been fully described. [provided by RefSeq, Apr 2015] (NCBI Entrez Gene Database, 4673)
Link: http://www.ncbi.nlm.nih.gov/gene/4673
Set type: interacting protein
Association: protein-protein associations by co-occurrence of proteins in complexes recovered using IP-MS
Measurement: protein complex by immuno-precipitation followed by mass spectrometry

Genes (7):
NAP1L4, EDC4, DLD, DNAH2, SPACA7, NUDCD3, ARNT
